# FOXA1 (forkhead box A1)

Organism: Homo sapiens
Source: ChEA3 tissue library, ovary
Content: genes co-expressed with the factor in samples of this tissue

Co-expressed genes (300):
ARHGAP36, GS1-590J6.2, RP11-12M9.3, RP11-356O24.1, AC020983.5, CTD-2550O8.7, ASS1P4, NACA2, FKBP4P7, KRT19P3, RPS4XP4, PES1P1, RP11-528A10.1, SPMIP9, OR4K3, EIF4BP8, RP11-497J7.2, RP11-96L14.8, RP1-20N18.4, DNM1P30, FAM234A, RP11-475I24.7, IPPKP1, OR8A2P, NEU2,
RP11-349A22.2, GS1-388B5.4, ABCD1P4, PSMC1P6, RABEPKP1, AC079781.8, AC017104.4, MTCYBP11, OR11Q1P, OR5L1, RP5-988G15.1, LMAN1L, RP11-545A16.3, ANKRD54P1, OPN1MW, RP11-74E24.2, RP4-614C10.5, RP11-440I14.4, RP11-640N20.6, CHRNA3, MTCO1P54, ABC7-481722F1.1, OR6N1, KCNK16, DUX4L34,
TPT1P12, AC125238.3, CACNG2, RAB15, RP11-529H20.3, H2BC16P, RP11-261C10.7, ARL2BPP3, RCC2P5, RP11-390K5.1, RP11-298C3.2, HSDL1, RBPMS2P1, IGSF21, BNIP3P20, LRIT2, RP11-1166P10.6, RP11-81A22.5, PPP1R26P4, RP11-30M20.1, ACP7, UBE2QL1, ERICH4, FAM222A, CTRB2,
RPL26P19, TUBBP6, SLC25A1P3, RP11-434I12.5, AC004899.3, AMZ2P1, TPRN, MICOS10-NBL1, FAM186B, KRT18P16, RPL19P20, RPL7P22, GRIN1, PLN, TSGA10IP, IGKV1D-12, RP11-402P6.9, PABPC1P13, PCGF6, GLUD1P9, CEACAMP11, RP11-167N4.5, MAPK8IP2, ADH5P3, RP11-292B8.2,
POLR2J4, RP11-109P14.2, MRPL9P1, BRINP1, TSPY5P, NANOGP7, MAPK14, FCER2, OR1F12P, APPBP2, AC090283.3, TMEM74B, RP11-345J4.3, PSAT1P4, AC068491.3, UNGP3, RP11-552J9.14, RPGR, PPP6R1, LARP1BP2, HSFX2, IL40, RP11-402L1.12, FTLP10, AC000077.2,
RP11-820K3.2, CH17-125A10.1, FAM24A, EIF4A2P5, RP11-638L3.4, TMBIM7P, TRGV9, PKD2, AUH, RP11-10D7.5, OR8B3, NARS1P2, KLK2, RP11-214N16.2, RBM8B, HSPB9, PROKR1, LPAR5, ST3GAL1P1, ZKSCAN7, RP4-791K14.2, ZBTB4, ALOXE3, REG4, RPL5P1,
RP11-347C12.3, RP11-76E16.2, NLK, HAND2, AC002985.3, CTA-351J1.1, TAAR8, NOTO, PRAMENP, CD300LG, AC136289.1, RAB5B, OR4A21P, A4GALT, C5AR2, DLGAP4, HOXC4, RP11-542C16.2, DNAAF6, YBX1P4, CDH26, DAGLA, TRIM56, PRSS40A, RPL34P26,
RLN1, RNF113B, RP3-382I10.3, SHH, GP2, ZGPAT, LTO1, BRD7P6, RPS2P24, ARID5A, METRNL, ALG1L2, AP1B1, SLC25A44, ST8SIA3, OR9G9, BCAT2, CDCP2, RP11-128B16.5, AC064836.3, PPIAP13, RP3-359N14.1, PRR9, CTB-60B18.23, ANXA9,
PPARGC1B, DDX3P3, RP11-644F5.15, RP11-56P9.8, RP11-434D2.9, RP11-164C12.1, GARIN5A, HNRNPA1P62, TMEM191B, UPK2, CCL15, RP11-86K22.1, TIGD3, FEZ1, PPFIBP2, ETV7, LYPLA2P2, RPL7AP30, INKA2, FMN1, CNPY4, RP11-56P9.10, IGSF1, COMMD5, NME3,
OR4F16, OR4F29, RPS4XP6, MRPL10, EPHA6, RP11-277B15.1, IGKV2OR22-4, TRIM26, PRUNE1P1, RP11-122G18.7, RP11-54D18.2, CH17-60O17.7, TRADD, KRT80, SYBU, R3HCC1, MAP3K11, CAMK2B, CRX, CERKL, C22orf15, HEXIM1, HRH2, CAPN15, ZNF485,
RP5-1106E3.1, FRMD3, RP11-73M18.11, ABC7-42418200C9.1, TNR, IQCE, PHB1P3, TIMM9, HOXC6, HEYL, TMIE, CCNB3P1, CALCOCO2, BLACE, RPL35P9, RAD54L2, STAP2, AGAP13P, ZSWIM7, LHX5, RP11-798K23.3, NAA10, ZNF677, ARMC3, LEMD3,
CENPB, RP11-561C5.4, FOXD4L6, RP11-74M13.5, RNFT2, SOST, RP11-475I24.9, EBPL, RWDD4P1, SUPT16HP1, NMUR1, SETDB1, CTD-2542C24.2, MGC2752, MTND3P2, AC068044.1, MEF2A, CTD-2272G21.2, CEACAM19, SALL4P2, WDR31, ISCA2, AL353662.1, PGGT1BP1, HMGB3P15
